Organism: Homo sapiens
Source: Alliance of Genome Resources disease annotations
Evidence codes: IAGP association of genotype and phenotype

Associated genes (1):
- POMK (protein O-mannose kinase): implicated, IAGP

Disease: congenital muscular dystrophy-dystroglycanopathy type A12
A congenital muscular dystrophy-dystroglycanopathy type A that has material basis in homozygous or compound heterozygous mutation in POMK on 8p11.21.
Identifier: DOID:0111235
Synonyms: congenital muscular dystrophy-dystroglycanopathy with brain and eye anomalies type A12; MDDGA12; muscular dystrophy-dystroglycanopathy (congenital with brain and eye anomalies), type A, 12; Walker-Warburg syndrome or muscle-eye-brain disease, POMK-related
Parent terms: is a congenital muscular dystrophy-dystroglycanopathy type A
